defense response to virus
Mus musculus, Gene Ontology annotations

Reactions triggered in response to the presence of a virus that act to protect the cell or organism.

Identifier: GO:0051607
Synonyms: antiviral response; defence response to virus; defense response to viruses
Parent terms: is a defense response; is a response to virus
Child terms with annotated genes: suppression of viral release by host (22); antiviral innate immune response (120)
Aspect: biological process
Evidence codes: IBA biological aspect of ancestor; IDA direct assay; IEA electronic annotation; IGI genetic interaction; IMP mutant phenotype; ISO sequence orthology; ISS sequence or structural similarity; NAS non-traceable author statement

Genes annotated directly (106):
- Abcc9 (ATP-binding cassette, sub-family C member 9): acts upstream of or within, ISO PMID:18026101
- Acod1 (aconitate decarboxylase 1): involved in, IMP PMID:30635240
- Adar (adenosine deaminase, RNA-specific): acts upstream of or within, IMP PMID:21173229
- Agbl4 (ATP/GTP binding protein-like 4): involved in, IMP PMID:26829768
- Agbl5 (ATP/GTP binding protein-like 5): involved in, IMP PMID:26829768
- Aim2 (absent in melanoma 2): involved in, NAS PMID:20351693
- Armc5 (armadillo repeat containing 5): acts upstream of or within, IMP PMID:28169274
- Atg14 (autophagy related 14): acts upstream of or within, IMP PMID:26764600
- Atg16l1 (autophagy related 16 like 1): involved in, IMP PMID:33586810
- Atg5 (autophagy related 5): acts upstream of or within, IMP PMID:26764600
- Atg7 (autophagy related 7): acts upstream of or within, IMP PMID:26764600 | involved in, IEA; ISO
- Bst2 (bone marrow stromal cell antigen 2): involved in, IEA; IBA; ISO
- Card9 (caspase recruitment domain family, member 9): acts upstream of or within, IMP PMID:17187069
- Casp1 (caspase 1): involved in, NAS PMID:20351693
- Cd40 (CD40 antigen): acts upstream of or within, IDA PMID:17277142
- Cd86 (CD86 antigen): acts upstream of or within, IDA PMID:17277142
- Cd8a (CD8 subunit alpha): acts upstream of or within, IDA PMID:17277142
- Cgas (cyclic GMP-AMP synthase): involved in, IDA PMID:23929945; IDA PMID:24077100; IEA; ISO
- Chuk (conserved helix-loop-helix ubiquitous kinase): involved in, IMP PMID:24784232
- Cxcl10 (C-X-C motif chemokine ligand 10): acts upstream of or within, IDA PMID:17277142
- Cxcl9 (C-X-C motif chemokine ligand 9): acts upstream of or within, IDA PMID:17277142
- Ddx41 (DEAD box helicase 41): acts upstream of or within, IMP PMID:21892174
- Ddx56 (DEAD box helicase 56): involved in, IBA; IEA; ISO
- Ddx60 (DExD/H box helicase 60): acts upstream of or within, IDA PMID:21791617 | involved in, IBA
- Dhx15 (DEAH-box helicase 15): involved in, IMP PMID:26494172; IDA PMID:34678144; IEA; ISO
- Dicer1 (dicer 1, ribonuclease type III): acts upstream of or within, IMP PMID:17613256
- Epg5 (ectopic P-granules 5 autophagy tethering factor): acts upstream of or within, IMP PMID:26764600; IMP PMID:34520306
- F2rl1 (F2R like trypsin receptor 1): involved in, IDA PMID:19494303; IEA; ISO
- Garin5a (golgi associated RAB2 interactor 5A): involved in, IDA PMID:28930687
- Gbp7 (guanylate binding protein 7): involved in, IDA PMID:33408175
- Gpam (glycerol-3-phosphate acyltransferase, mitochondrial): acts upstream of or within, IMP PMID:19193813
- Gpr108 (G protein-coupled receptor 108): acts upstream of or within, IMP PMID:37330913
- Gpr146 (G protein-coupled receptor 146): acts upstream of or within, IDA PMID:28464285
- H2-Q9 (histocompatibility 2, Q region locus 9): acts upstream of or within, IDA PMID:18541714
- Hyal2 (hyaluronoglucosaminidase 2): involved in, IDA PMID:16191204
- Ifitm1 (interferon induced transmembrane protein 1): acts upstream of or within, IDA PMID:20064371; IDA PMID:25738301 | involved in, IBA
- Ifitm2 (interferon induced transmembrane protein 2): acts upstream of or within, IDA PMID:20064371; ISO PMID:25738301 | involved in, IBA
- Ifitm3 (interferon induced transmembrane protein 3): acts upstream of or within, IDA PMID:20064371; IMP PMID:20064371; ISO PMID:25738301 | involved in, IBA; ISO
- Ifitm6 (interferon induced transmembrane protein 6): involved in, IBA; ISO
- Ifitm7 (interferon induced transmembrane protein 7): involved in, IBA; ISO
- Ifna1 (interferon alpha 1): acts upstream of or within, IDA PMID:19130550 | involved in, IEA
- Ifna11 (interferon alpha 11): involved in, IDA PMID:15254193; IDA PMID:22912583; IEA
- Ifna4 (interferon alpha 4): acts upstream of or within, IDA PMID:19130550 | involved in, IEA
- Ifna6 (interferon alpha 6): acts upstream of or within, IDA PMID:19130550
- Ifna9 (interferon alpha 9): acts upstream of or within, IDA PMID:19130550 | involved in, IEA
- Ifnar1 (interferon (alpha and beta) receptor 1): acts upstream of or within, IMP PMID:17277142 | involved in, IMP PMID:27129230
- Ifnar2 (interferon (alpha and beta) receptor 2): involved in, ISS; ISO
- Ifnb1 (interferon beta 1, fibroblast): acts upstream of or within, IDA PMID:17277142 | involved in, IDA PMID:10708458; IMP PMID:27129230; IEA
- Ifne (interferon epsilon): involved in, IMP PMID:23449591; IEA
- Ifng (interferon gamma): acts upstream of or within, IDA PMID:20064371; IDA PMID:25268627; IGI with Il27 PMID:25268627
- Ifngr1 (interferon gamma receptor 1): acts upstream of or within, IMP PMID:25268627
- Ifngr2 (interferon gamma receptor 2): acts upstream of or within, IMP PMID:25268627
- Ifnl2 (interferon lambda 2): involved in, IDA (occurs in intestinal epithelium) PMID:21518880; IEA; IBA
- Ifnl3 (interferon lambda 3): involved in, IEA; ISS; IBA
- Ifnlr1 (interferon lambda receptor 1): acts upstream of or within, IGI with Tlr9 PMID:18250457; IGI with Tlr3 PMID:18250457 | involved in, IMP (occurs in intestinal epithelium) PMID:21518880
- Il12b (interleukin 12b): acts upstream of or within, IDA PMID:17277142
- Il33 (interleukin 33): acts upstream of or within, IDA (occurs in liver) PMID:23630360
- Irf1 (interferon regulatory factor 1): involved in, IMP PMID:20451243; IMP PMID:30635240; ISS; IEA; 1 more
- Irf3 (interferon regulatory factor 3): acts upstream of or within, IMP PMID:23770239 | involved in, IMP PMID:18562536; IMP PMID:20451243; IMP PMID:27129230; IDA PMID:39719712; 1 more
- Irf5 (interferon regulatory factor 5): involved in, IMP PMID:20451243
- Irf7 (interferon regulatory factor 7): involved in, IMP PMID:27129230; IEA; ISO
- Isg15 (ISG15 ubiquitin-like modifier): involved in, IMP PMID:17227866; ISS; IBA; IEA; 1 more
- Isg20 (interferon-stimulated protein): involved in, ISS; IBA; ISO
- Itgax (integrin alpha X): acts upstream of or within, IDA PMID:17277142
- Kcnj8 (potassium inwardly-rectifying channel, subfamily J, member 8): acts upstream of or within, IMP PMID:18026101
- Lsm14a (LSM14A mRNA processing body assembly factor): acts upstream of or within, IMP PMID:22745163
- Lyst (lysosomal trafficking regulator): acts upstream of or within, IMP PMID:6272291
- Mlkl (mixed lineage kinase domain-like): involved in, IMP PMID:27321907; IDA PMID:32200799; IDA PMID:32296175
- Ncr1 (natural cytotoxicity triggering receptor 1): acts upstream of or within, IMP PMID:22615821
- Nfkbiz (nuclear factor of kappa light polypeptide gene enhancer in B cells inhibitor, zeta): involved in, IMP PMID:20876105
- Nlrc5 (NLR family, CARD domain containing 5): involved in, ISS; IEA
- Nlrp3 (NLR family, pyrin domain containing 3): acts upstream of or within, IMP PMID:17008311
- Nlrp6 (NLR family, pyrin domain containing 6): involved in, IMP PMID:26494172; IEA; ISO
- Nlrp9b (NLR family, pyrin domain containing 9B): involved in, IMP PMID:28636595
- Oas2 (2'-5' oligoadenylate synthetase 2): involved in, IDA PMID:29117179
- Plscr1 (phospholipid scramblase 1): involved in, IMP PMID:15308695; ISO
- Prf1 (perforin 1 (pore forming protein)): involved in, IMP PMID:8164737; IBA
- Ptprc (protein tyrosine phosphatase receptor type C): acts upstream of or within, IDA PMID:17277142 | involved in, IMP PMID:8334701
- Pycard (PYD and CARD domain containing): involved in, NAS PMID:20351693; IEA; ISO
- Rab2b (RAB2B, member RAS oncogene family): involved in, IDA PMID:28930687
- Rb1cc1 (RB1-inducible coiled-coil 1): acts upstream of or within, IMP PMID:26764600
- Ripk3 (receptor-interacting serine-threonine kinase 3): involved in, IDA PMID:22423968; IMP PMID:27321907; IMP PMID:27746097; IMP PMID:27917412; 3 more
- Rnasel (ribonuclease L (2', 5'-oligoisoadenylate synthetase-dependent)): involved in, IBA; IEA; ISO
- Rsad2 (radical S-adenosyl methionine domain containing 2): involved in, IDA PMID:17686841; IEA; IBA; ISO
- Samhd1 (SAM domain and HD domain, 1): involved in, IMP PMID:23972988; IBA; IEA; ISO | acts upstream of or within, IMP PMID:27920203
- Sftpd (surfactant associated protein D): involved in, ISS; ISO
- Smurf1 (SMAD specific E3 ubiquitin protein ligase 1): acts upstream of or within, IMP PMID:37330913
- Spon2 (spondin 2, extracellular matrix protein): acts upstream of or within, IMP PMID:14691481
- Stat1 (signal transducer and activator of transcription 1): involved in, IMP (occurs in keratinocyte) PMID:32270034; ISS; ISO
- Stat2 (signal transducer and activator of transcription 2): involved in, ISS; ISO
- Sting1 (stimulator of interferon response cGAMP interactor 1): acts upstream of or within, IMP PMID:21892174 | involved in, IMP PMID:19776740; ISS; IBA; IEA; 1 more
- Tagap (T cell activation Rho GTPase activating protein): acts upstream of or within, IMP PMID:25268627
- Ticam1 (TIR domain containing adaptor molecule 1): acts upstream of or within, IMP PMID:12872135
- Ticam2 (TIR domain containing adaptor molecule 2): acts upstream of or within, IMP PMID:25268627
- Tlr3 (toll-like receptor 3): acts upstream of or within, IGI with Ifnlr1 PMID:18250457 | involved in, IDA PMID:15356140; IEA
- Tlr7 (toll-like receptor 7): involved in, IMP PMID:14976261; ISS; IBA; IEA; 1 more
- Tlr8 (toll-like receptor 8): involved in, ISS; IBA; IEA; ISO
- Tlr9 (toll-like receptor 9): acts upstream of or within, IGI with Ifnlr1 PMID:18250457 | involved in, IBA; ISO; IEA
- Trex1 (three prime repair exonuclease 1): acts upstream of or within, IMP PMID:20871604; IMP PMID:23160154
- Trim31 (tripartite motif-containing 31): involved in, IMP PMID:27992402; ISO
- Trim56 (tripartite motif-containing 56): involved in, IMP PMID:21074459; IDA PMID:29426904; IEA; ISO
- Unc13d (unc-13 homolog D): acts upstream of or within, IMP PMID:17420270
- Usp29 (ubiquitin specific peptidase 29): involved in, IDA PMID:32457395
- Zbp1 (Z-DNA binding protein 1): involved in, IDA PMID:22423968; IDA PMID:27746097; IMP PMID:27917412; IDA PMID:28607035; 9 more
- Zcchc3 (zinc finger, CCHC domain containing 3): involved in, IMP PMID:30135424; IMP PMID:30193849; IBA
- Znfx1 (zinc finger, NFX1-type containing 1): involved in, IMP PMID:31685995; IEA; ISO

Genes annotated directly: involved in, ISO (20):
- Nlrp1a (NLR family, pyrin domain containing 1A)
- Rtp4 (receptor transporter protein 4)
- Oas1h (2'-5' oligoadenylate synthetase 1H)
- Pmaip1 (phorbol-12-myristate-13-acetate-induced protein 1)
- Oas1f (2'-5' oligoadenylate synthetase 1F)
- Trim52 (tripartite motif-containing 52)
- Ifi207 (interferon activated gene 207)
- Rnase6 (ribonuclease, RNase A family, 6)
- Oas1c (2'-5' oligoadenylate synthetase 1C)
- Il6 (interleukin 6)
- Cxadr (coxsackie virus and adenovirus receptor)
- Oas1a (2'-5' oligoadenylate synthetase 1A)
- Ifi44l (interferon-induced protein 44 like)
- Mov10 (Mov10 RISC complex RNA helicase)
- Apobec1 (apolipoprotein B mRNA editing enzyme, catalytic polypeptide 1)
- Nlrp1b (NLR family, pyrin domain containing 1B)
- Oas1e (2'-5' oligoadenylate synthetase 1E)
- Mavs (mitochondrial antiviral signaling protein)
- Oas1d (2'-5' oligoadenylate synthetase 1D)
- Nt5c3 (5'-nucleotidase, cytosolic III)

Genes annotated directly: acts upstream of or within, ISO (7):
- Arih2 (ariadne RBR E3 ubiquitin protein ligase 2)
- Cul5 (cullin 5)
- Exosc4 (exosome component 4)
- Exosc5 (exosome component 5)
- Ppara (peroxisome proliferator activated receptor alpha)
- Rnf7 (ring finger protein 7)
- Ube2f (ubiquitin-conjugating enzyme E2F (putative))

Genes annotated directly: involved in, IEA (16):
Bpifa1 Eif2ak2 Gm13271 Gm13275 Gm13276 Gm13283 Ifna12 Ifna13 Ifna14 Ifna15 Ifna16 Ifna2 Ifna5 Ifna7 Ifnab Ifnk

Genes annotated directly: involved in, ISS; IEA; ISO (11):
- Bnip3 (BCL2/adenovirus E1B interacting protein 3)
- Bnip3l (BCL2/adenovirus E1B interacting protein 3-like)
- Ifih1 (interferon induced with helicase C domain 1)
- Myd88 (myeloid differentiation primary response gene 88)
- Pqbp1 (polyglutamine binding protein 1)
- Rnf185 (ring finger protein 185)
- Setd2 (SET domain containing 2)
- Shfl (shiftless antiviral inhibitor of ribosomal frameshifting)
- Trim41 (tripartite motif-containing 41)
- Ttc4 (tetratricopeptide repeat domain 4)
- Usp27x (ubiquitin specific peptidase 27, X chromosome)

Genes annotated directly: involved in, IEA; ISO (20):
Bcl2, Bcl2l1, Cd207, Cnot7, Ddit4, Fadd, G3bp1, Gbp5, Irf2, Map3k14, Ncbp1, Ncbp3, Ndufaf4, Oas3, Oasl1, Oprk1, Pla2g10, Rigi, Skp2, Zmynd11

Genes annotated directly: involved in, IBA (4):
Aicda Apobec3 Slfn8 Slfn9

Shown not to apply (1):
- Ifna6 : acts upstream of or within, IDA PMID:19130550

Complexes and other annotated entities (1):
- AIM2 inflammasome: involved in, NAS PMID:20351693

Further genes annotated to more specific terms (95):
- Akap1 (A kinase anchor protein 1)
- Atad3a (ATPase family, AAA domain containing 3A)
- Chmp3 (charged multivesicular body protein 3)
- Clpb (ClpB caseinolytic peptidase B)
- Cr2 (complement receptor 2)
- Cul1 (cullin 1)
- Dhx16 (DEAH-box helicase 16)
- Dhx35 (DEAH-box helicase 35)
- Dhx58 (DExH-box helicase 58)
- Dtx4 (deltex 4, E3 ubiquitin ligase)
- Duox1 (dual oxidase 1)
- Dus2 (dihydrouridine synthase 2)
- Gbp2 (guanylate binding protein 2)
- Hcfc2 (host cell factor C2)
- Hdac6 (histone deacetylase 6)
- Herc6 (hect domain and RLD 6)
- Ifit1 (interferon-induced protein with tetratricopeptide repeats 1)
- Ifit1bl1 (interferon induced protein with tetratricpeptide repeats 1B like 1)
- Ifit2 (interferon-induced protein with tetratricopeptide repeats 2)
- Ifit3 (interferon-induced protein with tetratricopeptide repeats 3)
- Ifit3b (interferon-induced protein with tetratricopeptide repeats 3B)
- Kat2a (K(lysine) acetyltransferase 2A)
- Marchf2 (membrane associated ring-CH-type finger 2)
- Mbl2 (mannose-binding lectin (protein C) 2)
- Mid2 (midline 2)
- Morc3 (microrchidia 3)
- Myo1f (myosin IF)
- Nck1 (non-catalytic region of tyrosine kinase adaptor protein 1)
- Nlrp4a (NLR family, pyrin domain containing 4A)
- Nlrp4b (NLR family, pyrin domain containing 4B)
- Nlrp4c (NLR family, pyrin domain containing 4C)
- Nlrp4e (NLR family, pyrin domain containing 4E)
- Nlrp4f (NLR family, pyrin domain containing 4F)
- Nmb (neuromedin B)
- Nmbr (neuromedin B receptor)
- Nt5c2 (5'-nucleotidase, cytosolic II)
- Oasl2 (2'-5' oligoadenylate synthetase-like 2)
- Otud4 (OTU domain containing 4)
- Pbld1 (phenazine biosynthesis-like protein domain containing 1)
- Pbld2 (phenazine biosynthesis-like protein domain containing 2)
- Pde12 (phosphodiesterase 12)
- Phb1 (prohibitin 1)
- Phb2 (prohibitin 2)
- Pml (promyelocytic leukemia)
- Prkra (protein kinase, interferon inducible double stranded RNA dependent activator)
- Rela (Rela proto-oncogene, NFKB subunit)
- Rnf135 (ring finger protein 135)
- Senp7 (SUMO1/sentrin specific peptidase 7)
- Serinc3 (serine incorporator 3)
- Serinc5 (serine incorporator 5)
- Smarca5 (SNF2 related chromatin remodeling ATPase 5)
- Syk (spleen tyrosine kinase)
- Tbk1 (TANK-binding kinase 1)
- Tmem120a (transmembrane protein 120A)
- Tnf (tumor necrosis factor)
- Traf3 (TNF receptor-associated factor 3)
- Traf3ip3 (TRAF3 interacting protein 3)
- Traf6 (TNF receptor-associated factor 6)
- Trim10 (tripartite motif-containing 10)
- Trim11 (tripartite motif-containing 11)
- Trim12c (tripartite motif-containing 12C)
- Trim13 (tripartite motif-containing 13)
- Trim14 (tripartite motif-containing 14)
- Trim15 (tripartite motif-containing 15)
- Trim21 (tripartite motif-containing 21)
- Trim25 (tripartite motif-containing 25)
- Trim26 (tripartite motif-containing 26)
- Trim27 (tripartite motif-containing 27)
- Trim28 (tripartite motif-containing 28)
- Trim30a (tripartite motif-containing 30A)
- Trim30c (tripartite motif-containing 30C)
- Trim30d (tripartite motif-containing 30D)
- Trim32 (tripartite motif-containing 32)
- Trim35 (tripartite motif-containing 35)
- Trim5 (tripartite motif-containing 5)
- Trim59 (tripartite motif-containing 59)
- Trim6 (tripartite motif-containing 6)
- Trim62 (tripartite motif-containing 62)
- Trim65 (tripartite motif-containing 65)
- Trim7 (tripartite motif-containing 7)
- Trim8 (tripartite motif-containing 8)
- Trim80 (tripartite motif-containing 80)
- Uap1 (UDP-N-acetylglucosamine pyrophosphorylase 1)
- Ube2n (ubiquitin-conjugating enzyme E2N)
- Ube2w (ubiquitin-conjugating enzyme E2W (putative))
- Ubl7 (ubiquitin-like 7 (bone marrow stromal cell-derived))
- Ufl1 (UFM1 specific ligase 1)
- Usp18 (ubiquitin specific peptidase 18)
- Usp20 (ubiquitin specific peptidase 20)
- Usp38 (ubiquitin specific peptidase 38)
- Usp44 (ubiquitin specific peptidase 44)
- Usp7 (ubiquitin specific peptidase 7)
- Vapb (vesicle-associated membrane protein, associated protein B and C)
- Zdhhc1 (zinc finger, DHHC domain containing 1)
- Zdhhc11 (zinc finger, DHHC domain containing 11)
